GO term: synapse organization
Species: Canis lupus familiaris
Database: Gene Ontology annotations
Description: A process that is carried out at the cellular level which results in the assembly, arrangement of constituent parts, or disassembly of a synapse, the junction between a neuron and a target (neuron, muscle, or secretory cell).
Identifier: GO:0050808
Synonyms: synapse organisation
Parent terms: is a cell junction organization
Child terms with annotated genes: synapse assembly (62); neuromuscular junction development (22); establishment of synaptic specificity at neuromuscular junction (1); synapse maturation (9); neurotransmitter-gated ion channel clustering (5); presynaptic membrane organization (4); synapse pruning (8); presynapse organization (12); postsynapse organization (55); maintenance of synapse structure (27); synaptic membrane adhesion (25); modification of synaptic structure (11); multiple spine synapse organization (1); presynaptic active zone organization (7)
Aspect: biological process
Evidence codes: IBA biological aspect of ancestor; IEA electronic annotation

Genes annotated directly: involved in, IBA; IEA (8):
MDGA1 LRP4 SNCA PPFIA3 SNCG PPFIA4 PPFIA2 PPFIA1

Genes annotated directly: involved in, IEA (20):
- AGRN (agrin)
- C1QA (complement C1q A chain)
- CBLN1 (cerebellin 1 precursor)
- CD2AP (CD2 associated protein)
- CHRD (chordin)
- CHRNA7 (cholinergic receptor nicotinic alpha 7 subunit)
- GPHN (gephyrin)
- HMCN1 (hemicentin 1)
- LMX1A (LIM homeobox transcription factor 1 alpha)
- MDGA2 (MAM domain containing glycosylphosphatidylinositol anchor 2)
- PPFIBP1 (PPFIA binding protein 1)
- PPFIBP2 (PPFIA binding protein 2)
- PSEN1 (presenilin 1)
- PTK7 (protein tyrosine kinase 7 (inactive))
- PTPRS (protein tyrosine phosphatase receptor type S)
- SEMA3E (semaphorin 3E)
- SLC1A1 (solute carrier family 1 member 1)
- SNCB (synuclein beta)
- SPEGNB (SPEG neighbor)
- SPTB (spectrin beta, erythrocytic)

Genes annotated directly: involved in, IBA (12):
SYN3, SYN1, SHANK2, PCDHGC5, PALLD, SHANK1, DRP2, MUSK, SYN2, CNTN6, SHANK3, CNTN2

Further genes annotated to more specific terms (163):
A0A8I3NGQ0 A0A8I3PXP0 A0A8I3RV54 ACTBL2 ACTG1 ACTL8 ADAM10 ADD2 ADGRF1 ADGRL3 APPL1 ARHGAP44 BCAN BDNF BSN C1QB C1QC C1QL2 C1QL3 C1QL4 C1QTNF3 C3 C5AR1 CADM1 CAP2
CASP3 CBLN2 CBLN3 CDC42 CDH1 CDH10 CDH2 CDH6 CDH9 CHRNB1 CLSTN2 CNKSR2 CRKL CSMD2 CTNNA2 CTNND2 CTTN CX3CR1 DAG1 DBNL DCTN1 DIXDC1 DLG1 DLG3 DLG4
DLGAP3 DLGAP4 DNAJA3 DOCK10 DOK7 DVL1 EFHC2 ELFN1 ELFN2 EPHA4 EPHB1 EPHB3 ERBB3 ERBB4 ERC1 ERC2 EZR FBXO45 FILIP1 FLRT3 GABPA GABRA1 GABRA2 GABRA3 GABRA4
GABRA5 GABRB2 GABRB3 GABRE GABRG1 GABRG2 GABRG3 GPC4 GRID2 HAPLN4 IGSF21 IL1RAP INA INSYN1 ITGA3 KIRREL3 KY LGI2 LGMN LHFPL4 LINGO3 LNX1 LOC489647 LRFN4 LRFN5
LRRC4 LRRC4B LRRC4C LRRK2 MAP2K1 MYO9A NEDD4 NEDD4L NEFH NEFL NLGN1 NLGN2 NLGN3 NLGN4X NPAS4 NRXN2 NRXN3 NTNG1 NTNG2 PALM PCLO PDZRN3 PICK1 PLXNA1 PLXNA4
PLXNB1 PLXNC1 PLXND1 PRICKLE1 PTPRD PTPRF RAB29 RAC3 RAF1 RAPSN RIMS1 RIMS2 SDK1 SDK2 SEZ6 SEZ6L SEZ6L2 SH3GL2 SORT1 SRCIN1 SRGAP2 SYBU SYNGAP1 SYNPO TANC2
TENM2 TENM3 TENM4 TLN2 TMEM108 UTRN WASF1 WASF2 WASF3 XKR8 ZDHHC12 ZDHHC2 ZNF365
